Organism: Homo sapiens
Source: Harmonizome dataset HPO Gene-Disease Associations
Set type: phenotype
Association: gene-phenotype associations by mapping disease genes to disease phenotypes
Measurement: association by data aggregation

Genes (17):
- FLNA (filamin A)
- IGF2 (insulin like growth factor 2)
- VANGL1 (VANGL planar cell polarity protein 1)
- PAX3 (paired box 3)
- PORCN (porcupine O-acyltransferase)
- GRIP1 (glutamate receptor interacting protein 1)
- FRAS1 (Fraser extracellular matrix complex subunit 1)
- SC5D (sterol-C5-desaturase)
- FREM2 (FRAS1 related extracellular matrix 2)
- VANGL2 (VANGL planar cell polarity protein 2)
- KCNQ1OT1 (KCNQ1 opposite strand/antisense transcript 1)
- HES7 (hes family bHLH transcription factor 7)
- FUZ (fuzzy planar cell polarity protein)
- H19 (H19 imprinted maternally expressed transcript)
- OFD1 (OFD1 centriole and centriolar satellite protein)
- BMPER (BMP binding endothelial regulator)
- NSDHL (NAD(P) dependent 3-beta-hydroxysteroid dehydrogenase NSDHL)

Set: myelomeningocele
A spina bifida characterized by protrusion of the spinal cord through an opening, covered by meningeal membranes. (Human Disease Ontology, DOID_0060326)
Link: http://compbio.charite.de/hpoweb/showterm?id=HP:0002475
